# abnormal meiotic spindle morphology

Organism: Mus musculus
Source: Mouse Genome Informatics, Mammalian Phenotype annotations of single-gene genotypes

an anomaly in the formation of the ellipsoidal (bipolar) collection of fibers visible during nuclear division and cytokinesis responsible for accurate segregation of chromosomes during meiosis

Genes whose perturbation gives this phenotype (11):
- Spast (spastin): Spast<tm1a(KOMP)Wtsi>/Spast<tm1a(KOMP)Wtsi> PMID:36971361
- Cenpv (centromere protein V): Cenpv<tm1d(EUCOMM)Hmgu>/Cenpv<tm1d(EUCOMM)Hmgu> PMID:34764261
- Katnb1 (katanin p80 (WD40-containing) subunit B 1): Katnb1<taily>/Katnb1<taily> PMID:22654669
- Trp73 (transformation related protein 73): Trp73<tm1Mak>/Trp73<tm1Mak> PMID:18805989
- Shcbp1l (Shc SH2-domain binding protein 1-like): Shcbp1l<tm1a(KOMP)Wtsi>/Shcbp1l<tm1a(KOMP)Wtsi> PMID:24557841
- Hmmr (hyaluronan mediated motility receptor (RHAMM)): Hmmr<tm1Plou>/Hmmr<tm1Plou> PMID:25750434
- Exo1 (exonuclease 1): Exo1<tm1Wed>/Exo1<tm1Wed> PMID:12629043
- Mlh1 (mutL homolog 1): Mlh1<tm1Wed>/Mlh1<tm1Wed> PMID:18337503
- Mos (Mos proto-oncogene, serine/threonine kinase): Mos<tm1Ev>/Mos<tm1Ev> PMID:11069114; Mos<tm1Gvw>/Mos<tm1Gvw> PMID:8692939
- Patl2 (protein associated with topoisomerase II homolog 2 (yeast)): Patl2<tm1b(EUCOMM)Hmgu>/Patl2<tm1b(EUCOMM)Hmgu> PMID:29661911
- Btrc (beta-transducin repeat containing protein): Btrc<tm1Paga>/Btrc<tm1Paga> PMID:12791266

Identifier: MP:0009761
Parent terms: is a abnormal meiosis
